Graves' disease
Saccharomyces cerevisiae S288C, Alliance of Genome Resources disease annotations

An autoimmune disease of endocrine system that involves production of excessive amount of thyroid hormones, located in thyroid gland.

Identifier: DOID:12361
Synonyms: autoimmune hyperthyroidism; Basedow's disease; Basedow disease; Basedows disease; exophthalmic goiter; exophthalmic goiters
Parent terms: is a autoimmune disease of endocrine system; is a goiter; is a hyperthyroidism; is a orbital disease
Child terms with annotated genes: Graves ophthalmopathy (3)
Evidence codes: IEA electronic annotation; IMP mutant phenotype; ISS sequence or structural similarity

Associated genes (8):
- CTA1 (catalase A): marker via orthology, IEA based on CAT (Hsa)
- CTT1 (catalase T): marker via orthology, IEA based on CAT (Hsa)
- FPR1 (peptidylprolyl isomerase FPR1): implicated via orthology, IEA based on FKBP1B (Hsa)
- LEU5 (coenzyme A transporter): implicated, IMP PMID:11158296; ISS based on SLC25A16 (Hsa) PMID:11158296
- MET12 (methylenetetrahydrofolate reductase (NAD(P)H) MET12): implicated via orthology, IEA based on MTHFR (Hsa)
- MET13 (methylenetetrahydrofolate reductase (NAD(P)H) MET13): implicated via orthology, IEA based on MTHFR (Hsa)
- OGG1 (8-oxoguanine glycosylase OGG1): implicated via orthology, IEA based on OGG1 (Hsa)
- PTP1 (tyrosine protein phosphatase PTP1): implicated via orthology, IEA based on PTPN22 (Hsa)
